STAC (Homo sapiens): relations recorded in MSigDB transcription factor motif sets

STAC has its expression controlled by DDIT3; MEF2A; NF1; TBP; VSX1.